Organism: Homo sapiens
Source: Enrichr library TRANSFAC and JASPAR PWMs
Set type: genes with a predicted binding motif of a transcription factor near the promoter
Resource: http://jaspar.genereg.net/html/DOWNLOAD/

Genes (1363):
DELEC1, SEPTIN4, AADAC, ABCB11, ABCC11, ABCD1, ABCD2, ABCG5, ABHD17C, ABHD8, ABR, ACADL, ACCSL, ACKR1, ACTC1, ADAM19, ADAM29, ADAMTS10, ADAMTS9, ADAMTSL5, ADAR, ADCK5, ADCY5, ADD3, ADGRA3,
ADGRB3, ADH1B, ADH1C, ADORA1, ADRA1D, AGPAT2, AGRN, AHDC1, AIF1L, AIRIM, AKAP3, AKAP4, ALDH3A2, ALDOA, ALX4, AMELX, AMER3, AMIGO2, AMMECR1, AMOTL2, AMPD3, ANAPC2, ANAPC7, ANGPT1, ANK2,
ANKIB1, ANKMY1, ANKRD10, ANKRD2, ANKRD22, ANKRD34C, ANKS1B, ANO4, ANO5, ANO6, ANO7, AP5Z1, APBA2, APCDD1, APEX2, APOA4, APOC1, APOE, APPBP2, APRT, AQP1, ARHGAP24, ARHGEF35, ARHGEF5, ARID1A,
ARID5A, ARMCX2, ARNT, ART1, ASAH1, ASAP3, ASB16-AS1, ASCL1, ASIC1, ASNS, ASPHD1, ATAD3A, ATF3, ATF5, ATF7IP, ATL2, ATOH8, ATP11B, ATP1A1, ATP2A2, ATP2B2, ATP2B4, ATP6V0A4, ATP6V0B, ATP6V1H,
ATP7B, ATP8B2, ATXN1, ATXN7, ATXN7L1, ATXN7L3B, AUTS2, AVPR1B, AVPR2, B3GALT1, B3GLCT, BABAM1, BAG2, BAG3, BAIAP3, BANP, BAP1, BASP1, BATF2, BBS5, BCAN, BCL3, BCL7B, BCL9, BHLHE40,
BHLHE41, BICDL1, BLNK, BOC, BPIFB1, BRD2, BSN, BTN2A1, BTN2A2, BTN3A3, BZW1, C11orf68, C11orf86, C14orf39, C18orf63, C1orf141, C1orf226, C1orf52, C1QTNF6, C1R, C22orf23, C3, C3orf38, C4A, C4B,
C4orf33, C5orf15, C6orf89, C7orf25, C8orf58, C9orf78, CA10, CA11, CABP2, CACNA1A, CACNA1C, CACNA1S, CACNG4, CACNG6, CADPS, CALD1, CALHM1, CALML4, CALML5, CAMK2A, CAMK2N2, CAMSAP2, CAPN6, CAPN9, CAPZB,
CARD8, CARMIL1, CARMIL3, CASK, CATSPER3, CBLN3, CBY3, CC2D2B, CCBE1, CCDC18, CCDC60, CCDC81, CCL2, CCM2L, CCNB1IP1, CCNI2, CCNY, CCR9, CCRL2, CCSER1, CCT7, CD164L2, CD177, CD274, CDCA2,
CDCA5, CDH23, CDHR1, CDK14, CDK16, CDK9, CDSN, CDV3, CELF1, CES4A, CETP, CFAP107, CFAP46, CFAP70, CFAP91, CGGBP1, CHCHD1, CHD3, CHI3L2, CHRDL1, CHRNA3, CHRNA4, CHTOP, CIBAR2, CIMIP6,
CLCF1, CLDN14, CLEC2A, CLEC4A, CLEC4D, CLEC5A, CLEC7A, CLNK, CLPSL1, CLRN3, CLTCL1, CLTRN, CLUL1, CMC4, CNOT6L, CNTROB, COL16A1, COL4A5, COL6A6, COLEC11, COMMD6, COMP, COPS3, COPZ2, COTL1,
CPD, CPLANE1, CPLX3, CPSF4, CPT1C, CR1L, CRABP2, CRADD, CREB3L3, CREM, CRYAB, CRYBG1, CRYGN, CSAD, CSNK1E, CST1, CST3, CTCFL, CTNNA3, CTSC, CUEDC1, CUL3, CWC15, CX3CR1, CXADR,
CXorf51A, CXXC5, CYBC1, CYLC1, CYP11A1, CYP24A1, CYP27B1, CYP2C18, CYP39A1, CYP3A4, CYTL1, DAOA, DAP, DBP, DCLK2, DCLRE1C, DDX17, DDX60L, DENND5A, DGAT2L6, DGCR2, DHRS4L2, DHRS9, DIABLO, DICER1,
DIXDC1, DLC1, DLD, DLG3, DMD, DMRT3, DNAAF2, DNAH11, DNAJC14, DNAJC16, DNM1, DNM2, DNPH1, DNTT, DOCK6, DPF1, DPY19L1, DRC3, DSC1, DTWD1, DUOX1, DUSP28, DVL1, DYDC1, DYNLL2,
DYNLT4, DYRK1A, E2F8, ECD, ECE1, ECM2, EDEM2, EDIL3, EDNRB, EFCAB6, EGFR, EHBP1, EHHADH, EIF1AX, EIF2D, EIF3E, EIF3K, EIF4G3, EIF6, EN2, ENAH, ENPP3, ENTPD3, EOLA2, EPHB2,
EPHB6, EPOP, EPS15, EPS8L1, ERBB2, ERBB4, ERMN, ESR1, ESRRA, ETS1, ETS2, EVC2, EVI5L, EXO1, EXOC2, EXOC3L2, EXOC6, EYA2, EYS, F13A1, FABP3, FADD, FAM110A, FAM110B, FAM111A,
FAM135B, FAM24A, FAM24B, FAM81A, FARSB, FBLN7, FBN3, FBXL19, FBXO9, FCGRT, FECH, FEZF1, FFAR1, FGF11, FGF21, FGFR1, FGFR1OP2, FGFR2, FGG, FGR, FHL1, FHOD3, FIGNL2, FIP1L1, FLI1,
FMO1, FMO3, FMO4, FMO5, FMR1NB, FNDC4, FOXB1, FOXD4L1, FOXI1, FOXO3, FOXR2, FPR2, FRAS1, FRMPD4, FSHB, FTO, FUT1, FUT6, FYRD1, FZD4, G6PC1, GABRA2, GABRA4, GABRB1, GABRB3,
GAL3ST2, GALNT1, GALNT13, GALP, GAMT, GAPVD1, GARIN3, GARS1, GAS6, GAS7, GATA2, GBE1, GBP7, GCKR, GCNT1, GCNT3, GCOM1, GDF6, GDPD2, GFI1, GGT1, GIPC1, GJA5, GLDN, GLIPR1,
GLIPR1L2, GLUD2, GM2A, GMDS, GMPPA, GNAS, GNL3L, GNPAT, GNPNAT1, GOLGA6L6, GPBP1, GPER1, GPM6B, GPR158, GPR162, GPR52, GPRC5C, GPSM1, GPX1, GPX5, GRAMD1B, GRAMD2B, GRB2, GREB1, GRHL3,
GRIA3, GRIA4, GRIN1, GRIN2D, GRM5, GRP, GRPR, GRTP1, GSDMD, GSTZ1, GYS1, H1-0, H1-5, H2BC17, H4C14, H4C15, HAGH, HAMP, HAPSTR1, HAS1, HAS3, HAUS6, HAUS7, HAVCR1, HDDC2,
HELB, HEPACAM, HES6, HFE, HIVEP2, HLA-DQA1, HLA-DQB2, HNF4A, HNRNPA1L2, HNRNPC, HOMER3, HOXB7, HOXC5, HPGD, HRH1, HRH3, HSD11B1, HSD11B2, HSD17B14, HSFY1, HSFY2, HYAL3, ICA1, ICOSLG, ID2,
ID3, ID4, IDO1, IER3IP1, IER5, IFI35, IFITM5, IFT88, IGDCC3, IGF2, IGF2BP3, IGSF22, IKZF5, IL17B, IL2RB, IL33R, IL36RN, IMMP2L, IMPG2, INHBA, INIP, INSYN1, INTS10, INTS9, IP6K2,
IPO11, IQCC, IQCK, IQUB, IRAK4, IRF2BP2, IRF3, IRS1, ITGB1, ITGB1BP1, ITGB6, ITK, ITPKB, ITPR2, ITPR3, ITSN1, IVD, IVL, JAK1, JAML, JARID2, JDP2, JPH2, JUNB, KAT2A,
KBTBD8, KCNAB1, KCNF1, KCNG4, KCNJ16, KCNJ5-AS1, KCNK16, KCNK2, KCNK3, KCNN3, KCNQ2, KCTD19, KCTD2, KDELR1, KDM6B, KHDC1, KHDC3L, KIAA0319L, KIFC3, KIRREL2, KIRREL3, KISS1R, KIT, KLC1, KLF11,
KLHL17, KLHL26, KLHL32, KLK13, KLK6, KLK8, KLK9, KLRF1, KRAS, KREMEN2, KRT1, KRT10, KRT12, KRT222, KRT23, KRT38, KRT6A, KRTAP21-3, KRTAP27-1, KRTAP3-2, KRTAP5-7, KSR2, LAG3, LAIR2, LAMB4,
LAMC1, LAMTOR2, LBP, LBX1, LBX2, LCN12, LCORL, LDHAL6B, LDHB, LEPR, LEPROT, LGALS8, LGI1, LGSN, LHX1, LHX9, LIG1, LIMK2, LINC02872, LINGO1, LMO2, LOC100127983, LOC147646, LOC401387, LOC642597,
LOC644538, LOXHD1, LOXL1, LRCH4, LRP1, LRP2, LRP8, LRRC19, LRRC49, LRRC4B, LSM14B, LSP1, LTA4H, LTBP4, MAB21L4, MACROD2, MAD2L1, MAD2L2, MADCAM1, MADD, MAGED1, MAMDC2, MAMLD1, MAN2B2, MAP1S,
MAP4K1, MAP6, MAPDA, MARK2, MATN3, MBD1, MBNL2, MBNL3, MBOAT4, MCHR2, MDGA2, MDK, MECP2, MED21, MED29, MED4, MED7, MEF2A, MEGF9, MEIS2, MEPCE, MFNG, MGST1, MICU1, MIDEAS,
MIOX, MITF, MKNK1, MLC1, MMP13, MOB3A, MOB3C, MPI, MPIG6B, MPV17, MRGPRF, MRGPRX3, MRPL34, MRPS22, MSANTD1, MSI2, MSL1, MSLN, MTCP1, MTFR2, MTG1, MTMR1, MTRNR2L10, MTRR, MTSS2,
MUC17, MYADM, MYBPC2, MYEOV, MYH9, MYL12B, MYLIP, MYLK2, MYO1C, MYORG, MYRF, NADSYN1, NAGA, NALF1, NAPG, NAT1, NBL1, NBPF4, NCCRP1, NCOA4, NCOR2, NDE1, NDUFAF2, NEBL, NEDD9,
NEFH, NEU4, NFATC4, NFIC, NGF, NHLH1, NLGN2, NLRC5, NMBR, NMUR2, NOA1, NOAZFP, NOC2L, NOSIP, NOVA1, NPAS2, NPEPL1, NPFF, NR1D2, NR1H3, NR2F1, NR3C2, NRDE2, NRIP2, NRM,
NRXN2, NT5M, NTF4, NTN4, NTRK1, NTRK3, NUDCD2, NUPR1, NXT2, OASL, OBP2B, ODAM, OFD1, OGDH, OLFM2, OLFML1, ONECUT2, OPN5, OPRL1, OR10H1, OR2H2, OR52K2, ORC4, OSBPL7, OSR1,
OTOA, P2RX3, P2RY11, P2RY6, PABIR2, PABPC1, PABPC4L, PAFAH1B1, PAFAH2, PALM2AKAP2, PANK2, PAPPA2, PAQR5, PARD3, PARP15, PARP3, PBX1, PBX2, PBX3, PCDH1, PCDH11X, PCDH7, PCDHA6, PCDHGC3, PCOLCE,
PCP4, PDCD1, PDCD10, PDCL3, PDE10A, PDE11A, PDE1C, PDE2A, PDE7A, PDE8B, PDGFD, PDGFRB, PDHA1, PDHB, PDPN, PEBP4, PELI1, PEPD, PER2, PEX5L, PFKFB3, PFKFB4, PGBDF, PGCKA1, PHACTR3,
PHETA2, PHF23, PHF7, PHF8, PHKB, PHTF2, PIK3R5, PILRA, PIM3, PIP4K2B, PITX1, PKIA, PLA2G7, PLCB1, PLCB4, PLCD1, PLCH1, PLEC, PLEKHA7, PLEKHB1, PLEKHF2, PLEKHG5, PLEKHG6, PLEKHM1, PLEKHM2,
PLEKHS1, PLGLB1, PLGLB2, PLPP2, PLXDC2, PLXNB2, PMEPA1, PNPLA6, POGK, POLA2, POLD4, POLR1F, POLR3F, POM121L12, POMC, PON1, POU5F1, POU5F1B, PPARG, PPARGC1A, PPBP, PPL, PPM1D, PPP1R1B, PPP1R1C,
PPP1R3B, PPP3CB, PRADC1, PRB1, PRCC, PRF1, PRKACB, PRKG1, PRKRIP1, PRLHR, PRM1, PRMT7, PROSER3, PROX1, PRPF18, PRPF31, PRR11, PRR27, PRR5, PRRC2A, PRRG2, PRSS33, PRUNE1, PSEN1, PSMD11,
PSMF1, PTGIR, PTGS1, PTK2B, PTN, PTPMT1, PTPN12, PTX3, PURA, PVR, PYM1, PYY, QTGAL, QTMAN, RAB11A, RAB34, RAB3IL1, RAB3IP, RAB5A, RABL2A, RABL2B, RAD23A, RAI2, RALA, RALGAPB,
RALYL, RAPGEFL1, RARA, RARG, RARS1, RARS2, RASGRP3, RASL10B, RASSF5, RBBP6, RBBP8NL, RBFOX2, RBM15B, RBMS3, RCAN1, RCAN3, RCBTB2, RCN3, RCOR3, RDH13, RDH16, REEP5, RER1, REV3L, REXO1,
RFXAP, RGS10, RGS17, RGS19, RGS3, RHBDF2, RIC8B, RMDN2, RMI2, RNASE6, RNASEL, RNF111, RNF114, RNF126, RNF146, RNF152, RNF182, RNF216, RNF26, ROS1, RPIA, RPL26, RPN1, RSPH6A, RSPO3,
RTN1, RTN4, RTN4RL1, RUFY4, RUSF1, RWDD2B, RXRG, RXYLT1, S100A12, S100A14, S100A6, S1PR4, SAMD14, SAMD4A, SATB1, SC5D, SCARA3, SCGN, SCHIP1, SCML4, SCN2A, SCN4B, SCNN1A, SCOC, SCP2D1,
SCTR, SDC3, SDR9C7, SEC22C, SEC23A, SEC62, SEL1L3, SEMA3C, SENP2, SERINC1, SERINC2, SERPINB5, SERPINH1, SERPINI1, SERTAD4, SERTM1, SETDB2, SETMAR, SEZ6L, SEZ6L2, SF3B6, SFMBT1, SFTPC, SFXN2, SFXN3,
SGCD, SGK1, SGO2, SGSM1, SH2D2A, SH3BP2, SH3PXD2A, SH3TC2, SHBG, SHCBP1, SHISA5, SHISA9, SIRPB2, SIRT7, SIT1, SLAMF8, SLC10A6, SLC12A3, SLC12A8, SLC1A5, SLC22A5, SLC25A21, SLC25A6, SLC26A9, SLC29A4,
SLC2A13, SLC2A9, SLC30A3, SLC37A3, SLC41A1, SLC41A3, SLC44A4, SLC49A3, SLC5A10, SLC67A1-AS, SLC6A1, SLC6A5, SLC6A9, SLC7A8, SLCO1C1, SLCO5A1, SLFN13, SLITRK2, SLITRK4, SMAD3, SMARCA2, SMARCD3, SMR3B, SMYD4, SNTG2,
SNX21, SORBS2, SORL1, SOWAHD, SOX10, SOX13, SOX15, SOX2, SOX21, SOX5, SP1, SP3, SPAM1, SPATA18, SPATA46, SPDYA, SPEM1, SPIB, SPMIP6, SPON2, SPRR4, SPRY3, SPTBN1, SPTLC2, SRC,
SRP54, SRPK1, SRPX2, SRRT, SSC5D, SSTR2, SSX4, SSX4B, ST6GALNAC5, STAC2, STARD4, STAT6, STC2, STMN2, STMN3, STON1, STRA6, STX8, STXBP1, SUB1, SUDS3, SULT1A1, SULT1A2, SULT1C4, SUMO1,
SUN2, SV2C, SYAP1, SYK, SYNCRIP, SYNDIG1L, SYNJ2BP, SYNJ2BP-COX16, SYNPR, SYT2, SZT2, TAF15, TAF1B, TAF9B, TAFA2, TAFA5, TAMALIN, TBC1D23, TBL3, TBX10, TBX5, TCF15, TCF7L2, TCL1A, TCL1B,
TDRD7, TEKT3, TEKTIP1, TENM1, TESK1, TESK2, TFAP2A, TFCP2, TFR2, TGFB1, TGFBRAP1, TGIF1, TGM5, THOC2, THRAP3, THRB, THRSP, TIMM10B, TIMP2, TLE1, TLR2, TM4SF18, TM4SF5, TM6SF2, TMC4,
TMC6, TMC8, TMEM100, TMEM120B, TMEM132E, TMEM140, TMEM150C, TMEM160, TMEM164, TMEM190, TMEM200A, TMEM45A, TMEM71, TMPRSS5, TNFRSF4, TNFSF11, TNNC1, TNNI2, TNNI3, TNS2, TNXB, TOPBP1, TPD52L1, TPSD1, TPT1,
TRA2B, TRAPPC9, TRDN, TRERF1, TRIM28, TRIM58, TRIM8, TRIOBP, TRPM8, TRPV4, TRPV5, TSC22D1, TSPAN7, TSPO2, TSPOAP1, TTK, TTLL11, TTLL12, TTLL3, TTYH2, TUSC1, TUSC2, TUT4, TWF1, TYRP1,
UACA, UBA6, UBE2E1, UBE2E2, UBIAD1, UBL3, UBQLN1, UBTF, UCKL1, UCMA, UFSP1, UGT1A4, UHMK1, ULK4, UNC5CL, UNC80, UPP1, UQCRHL, USB1, USHBP1, USP37, USP45, USP7, UTP14A, UTS2,
UTY, VANGL1, VAV2, VCL, VDAC2, VEPH1, VGLL4, VIP, VSIG10, VSTM2A, VSTM2L, VSX2, VWA3B, WAC, WBP1L, WDR26, WDR45B, WDR73, WDR81, WFDC1, WFDC13, WFDC9, WLS, WNT10B, WNT5B,
WNT9B, WSCD2, WT1, WWC1, WWP2, XAGE1A, XAGE1B, XKR4, XKR9, YBX2, YIPF3, YKT6, YME1L1, YRDC, YTHDC2, YWHAH, YY1AP1, ZBTB24, ZBTB4, ZBTB7B, ZDHHC11, ZFHX2, ZFPM1, ZFPM2, ZFTRAF1,
ZFX, ZIC2, ZIC4, ZMYM6, ZMYND19, ZMYND8, ZNF132, ZNF143, ZNF189, ZNF219, ZNF22, ZNF25, ZNF264, ZNF280A, ZNF282, ZNF311, ZNF354A, ZNF354B, ZNF391, ZNF423, ZNF436, ZNF467, ZNF529, ZNF532, ZNF559,
ZNF595, ZNF610, ZNF618, ZNF620, ZNF7, ZNF706, ZNF71, ZNF718, ZNF740, ZNF768, ZPBP, ZSCAN16, ZXDA

Gene set: CBEPA (human)
